dCMP catabolic process
Homo sapiens, Gene Ontology annotations

The chemical reactions and pathways resulting in the breakdown of dCMP, deoxycytidine monophosphate.

Identifier: GO:0006249
Synonyms: dCMP breakdown; dCMP catabolism; dCMP degradation
Parent terms: is a pyrimidine deoxyribonucleoside monophosphate catabolic process; is a pyrimidine deoxyribonucleotide catabolic process; is a dCMP metabolic process
Aspect: biological process
Evidence codes: IDA direct assay; IEA electronic annotation; ISS sequence or structural similarity

Genes annotated directly (4):
- CDA (cytidine deaminase): involved in, IDA PMID:8812871
- NT5C (5', 3'-nucleotidase, cytosolic): involved in, ISS; IEA
- UPP2 (uridine phosphorylase 2): acts upstream of or within, IDA PMID:12849978 | involved in, IDA PMID:12849978
- NT5C3A (5'-nucleotidase, cytosolic IIIA): involved in, IDA PMID:11795870

Genes annotated directly: involved in, IEA (4):
- DPYS (dihydropyrimidinase)
- UPB1 (beta-ureidopropionase 1)
- DPYD (dihydropyrimidine dehydrogenase)
- UPP1 (uridine phosphorylase 1)
